Miyoshi muscular dystrophy 3
Rattus norvegicus, Alliance of Genome Resources disease annotations

A Miyoshi muscular dystrophy that has material basis in mutation in the ANO5 gene on chromosome 11p14.

Identifier: DOID:0070201
Synonyms: Miyoshi myopathy 3; MMD3
Parent terms: is a autosomal recessive disease; is a Miyoshi muscular dystrophy
Evidence codes: IEA electronic annotation

Associated genes (1):
- Ano5 (anoctamin 5): implicated via orthology, IEA based on ANO5 (Hsa)
